Organism: Homo sapiens
Source: miEAA, miRBase Seed family mature

microRNAs (2):
hsa-miR-10396a-3p, hsa-miR-10396b-3p

microRNA set: GCCCCGG
